tetralogy of Fallot
Drosophila melanogaster, Alliance of Genome Resources disease annotations

A combination of congenital heart defects consisting of four key features including VENTRICULAR SEPTAL DEFECTS; PULMONARY STENOSIS; RIGHT VENTRICULAR HYPERTROPHY; and a dextro-positioned AORTA. In this condition, blood from both ventricles (oxygen-rich and oxygen-poor) is pumped into the body often causing CYANOSIS.

Identifier: DOID:6419
Synonyms: Fallot's tetralogy; Fallot tetralogy; TOF; Ventricular septal defect with pulmonary stenosis or atresia, dextraposition of aorta, and hypertrophy of right ventricle
Parent terms: is a ventricular septal defect; is a pulmonary valve stenosis; is a Right Ventricular Hypertrophy; is a Overriding Aorta
Evidence codes: IEA electronic annotation

Associated genes (20):
- bves (bves): implicated via orthology, IEA based on popdc1 (Dre)
- CG7560 (uncharacterized protein): implicated via orthology, IEA based on MTHFR (Hsa)
- csw (corkscrew): implicated via orthology, IEA based on PTPN11 (Hsa)
- Dhc1 (Dynein heavy chain 1): implicated via orthology, IEA based on Dnah5 (Mmu)
- H15 (H15): marker via orthology, IEA based on TBX20 (Hsa)
- Hey (Hairy/E(spl)-related with YRPW motif): implicated via orthology, IEA based on Hey2 (Mmu)
- Hira (hira): marker via orthology, IEA based on HIRA (Hsa)
- kl-3 (male fertility factor kl3): implicated via orthology, IEA based on Dnah5 (Mmu)
- mbc (myoblast city): implicated via orthology, IEA based on Dock1 (Mmu)
- mid (midline): marker via orthology, IEA based on TBX20 (Hsa)
- Mks1 (Meckel syndrome, type 1): implicated via orthology, IEA based on Mks1 (Mmu)
- org-1 (optomotor-blind-related-gene-1): implicated via orthology, IEA based on TBX1 (Hsa)
- ph-d (polyhomeotic distal): implicated via orthology, IEA based on Phc1 (Mmu)
- ph-p (polyhomeotic proximal): implicated via orthology, IEA based on Phc1 (Mmu)
- pnr (pannier): implicated via orthology, IEA based on GATA4 (Hsa), GATA5 (Hsa), GATA6 (Hsa)
- pug (pugilist): implicated via orthology, IEA based on MTHFD1 (Hsa)
- Pvr (PDGF- and VEGF-receptor related): implicated via orthology, IEA based on FLT4 (Hsa)
- Ser (Serrate): implicated via orthology, IEA based on JAG1 (Hsa)
- tin (tinman): implicated via orthology, IEA based on Nkx2-5 (Mmu)
- ush (u-shaped): implicated via orthology, IEA based on ZFPM2 (Hsa), Zfpm2 (Mmu)
